Phenotype: transforming growth factor beta receptor signaling pathway
Species: Danio rerio
Database: ZFIN single-gene phenotypes, by affected structure or process
Description: The series of molecular signals initiated by an extracellular ligand binding to a transforming growth factor beta receptor on the surface of a target cell, and ending with the regulation of a downstream cellular process, e.g. transcription.
Identifier: GO:0007179
Synonyms: TGF-beta receptor signaling pathway; TGF-beta receptor signalling pathway; TGFbeta receptor signaling pathway; TGFbeta receptor signalling pathway; transforming growth factor beta receptor signalling pathway
Parent terms: is a transforming growth factor beta receptor superfamily signaling pathway; part of cellular response to transforming growth factor beta stimulus
Aspect: biological process

Genes whose perturbation gives this phenotype (3):
- eaf1 (ELL associated factor 1): (decreased process quality) AB + MO1-eaf1 ZDB-PUB-170910-4
- eaf2 (ELL associated factor 2): (decreased process quality) AB + MO1-eaf2 ZDB-PUB-170910-4
- ltbp3 (latent transforming growth factor beta binding protein 3): (decreased process quality) WT + MO2-ltbp3 ZDB-PUB-110609-24
